Relations of Homo sapiens KRTAP1-3 in curated interaction databases, through Pathway Commons

KRTAP1-3 interacts with ADAM12 (IntAct/BioGRID) [PMID 32296183]; AGA (IntAct/BioGRID) [PMID 32296183]; ALDH3B1 (IntAct/BioGRID) [PMID 32296183]; ALPP (IntAct/BioGRID) [PMID 32296183]; ATG9A (IntAct/BioGRID) [PMID 32296183]; BCAM (IntAct/BioGRID) [PMID 32296183]; BHLHE40 (IntAct/BioGRID) [PMID 32296183]; BMP7 (IntAct/BioGRID) [PMID 32296183]; BTC (IntAct/BioGRID) [PMID 32296183]; C19orf25 (IntAct/BioGRID) [PMID 32296183]; C2orf68 (IntAct/BioGRID) [PMID 32296183]; CATSPER1 (IntAct/BioGRID) [PMID 32296183]; CELF5 (IntAct/BioGRID) [PMID 32296183]; CHIC2 (IntAct/BioGRID) [PMID 32296183]; CHRD (IntAct/BioGRID) [PMID 32296183]; CHRNG (IntAct/BioGRID) [PMID 32296183]; CLDN2 (IntAct/BioGRID) [PMID 32296183]; CMTM8 (IntAct/BioGRID) [PMID 32296183]; CNNM3 (IntAct/BioGRID) [PMID 32296183]; COA5 (IntAct/BioGRID) [PMID 32296183]; COL8A1 (IntAct/BioGRID) [PMID 32296183]; CRCT1 (IntAct/BioGRID) [PMID 32296183]; CREB5 (IntAct/BioGRID) [PMID 32296183]; CRH (IntAct/BioGRID) [PMID 32296183]; CRY2 (IntAct/BioGRID) [PMID 32296183].
KRTAP1-3 interacts with CTNNBIP1 (IntAct/BioGRID) [PMID 32296183]; CXCL16 (BioGRID) [PMID 32296183]; CYP21A2 (IntAct/BioGRID) [PMID 32296183]; CYSRT1 (IntAct/BioGRID) [PMID 27107012, 32296183]; DHRS1 (IntAct/BioGRID) [PMID 32296183]; DLGAP3 (IntAct/BioGRID) [PMID 32296183]; DMRT3 (IntAct/BioGRID) [PMID 32296183]; DOCK2 (IntAct/BioGRID) [PMID 32296183]; ECE1 (IntAct/BioGRID) [PMID 32296183]; FBXW5 (IntAct/BioGRID) [PMID 32296183]; GLP1R (IntAct/BioGRID) [PMID 32296183]; GLRX3 (IntAct/BioGRID) [PMID 27107012]; GNE (IntAct/BioGRID) [PMID 32296183]; GRAP2 (IntAct/BioGRID) [PMID 27107012]; GSTP1 (IntAct/BioGRID) [PMID 32296183]; HCK (IntAct/BioGRID) [PMID 32296183]; HHEX (IntAct/BioGRID) [PMID 32296183]; HHIPL1 (IntAct/BioGRID) [PMID 32296183]; HOXA1 (IntAct/BioGRID) [PMID 32296183]; HOXB9 (IntAct/BioGRID) [PMID 32296183]; HOXC8 (IntAct/BioGRID) [PMID 32296183]; HPCAL1 (IntAct/BioGRID) [PMID 32296183]; HSD3B7 (IntAct/BioGRID) [PMID 32296183]; IGSF8 (IntAct/BioGRID) [PMID 32296183]; IL10 (IntAct/BioGRID) [PMID 32296183].
KRTAP1-3 interacts with IL16 (IntAct/BioGRID) [PMID 32296183]; INPP5D (IntAct/BioGRID) [PMID 32296183]; INS (IntAct/BioGRID) [PMID 32296183]; ITGB4 (IntAct/BioGRID) [PMID 32296183]; ITGB5 (IntAct/BioGRID) [PMID 32296183]; JOSD1 (IntAct/BioGRID) [PMID 32296183]; KLHL38 (IntAct/BioGRID) [PMID 32296183]; KPRP (IntAct/BioGRID) [PMID 32296183]; KRTAP10-1 (BioGRID) [PMID 32296183]; KRTAP10-11 (IntAct/BioGRID) [PMID 32296183]; KRTAP10-5 (IntAct/BioGRID) [PMID 32296183]; KRTAP10-8 (IntAct/BioGRID) [PMID 32296183]; KRTAP10-9 (IntAct/BioGRID) [PMID 32296183]; KRTAP12-1 (IntAct/BioGRID) [PMID 32296183]; KRTAP4-11 (IntAct/BioGRID) [PMID 32296183]; KRTAP4-12 (IntAct/BioGRID) [PMID 32296183]; KRTAP4-2 (IntAct/BioGRID) [PMID 32296183]; KRTAP4-4 (IntAct/BioGRID) [PMID 32296183]; KRTAP4-5 (IntAct/BioGRID) [PMID 32296183]; KRTAP5-11 (IntAct/BioGRID) [PMID 32296183]; KRTAP5-3 (IntAct/BioGRID) [PMID 32296183]; KRTAP5-4 (IntAct/BioGRID) [PMID 32296183]; KRTAP5-6 (IntAct/BioGRID) [PMID 32296183]; KRTAP5-9 (IntAct/BioGRID) [PMID 32296183]; KRTAP9-2 (IntAct/BioGRID) [PMID 32296183].
KRTAP1-3 interacts with KRTAP9-3 (IntAct/BioGRID) [PMID 32296183]; KRTAP9-8 (IntAct/BioGRID) [PMID 32296183]; LCE1A (IntAct/BioGRID) [PMID 32296183]; LCE1B (IntAct/BioGRID) [PMID 32296183]; LCE1D (IntAct/BioGRID) [PMID 32296183]; LCE1E (IntAct/BioGRID) [PMID 32296183]; LCE1F (IntAct/BioGRID) [PMID 32296183]; LCE2A (IntAct/BioGRID) [PMID 32296183]; LCE2B (IntAct/BioGRID) [PMID 32296183]; LCE2C (IntAct/BioGRID) [PMID 32296183]; LCE2D (IntAct/BioGRID) [PMID 32296183]; LCE3A (IntAct/BioGRID) [PMID 32296183]; LCE3B (IntAct/BioGRID) [PMID 32296183]; LCE3C (IntAct/BioGRID) [PMID 32296183]; LCE3D (IntAct/BioGRID) [PMID 32296183]; LCE3E (IntAct/BioGRID) [PMID 32296183]; LCE4A (IntAct/BioGRID) [PMID 32296183]; LCE5A (IntAct/BioGRID) [PMID 32296183]; LONRF1 (IntAct/BioGRID) [PMID 32296183]; LRFN4 (IntAct/BioGRID) [PMID 32296183]; MAPKBP1 (IntAct/BioGRID) [PMID 32296183]; MOS (IntAct/BioGRID) [PMID 32296183]; MTNR1A (IntAct/BioGRID) [PMID 32296183]; MXD3 (IntAct/BioGRID) [PMID 32296183]; MXI1 (IntAct/BioGRID) [PMID 32296183].
KRTAP1-3 interacts with MYPOP (IntAct/BioGRID) [PMID 32296183]; NAXD (IntAct/BioGRID) [PMID 32296183]; NECTIN2 (IntAct/BioGRID) [PMID 32296183]; NECTIN3 (IntAct/BioGRID) [PMID 32296183]; NID2 (BioGRID) [PMID 32296183]; NMU (IntAct/BioGRID) [PMID 32296183]; NPBWR2 (IntAct/BioGRID) [PMID 32296183]; NPDC1 (IntAct/BioGRID) [PMID 32296183]; NR1D2 (IntAct/BioGRID) [PMID 32296183]; NUFIP2 (IntAct/BioGRID) [PMID 32296183]; OLFM2 (IntAct/BioGRID) [PMID 32296183]; OTX1 (IntAct/BioGRID) [PMID 27107012, 32296183]; P3H3 (IntAct/BioGRID) [PMID 32296183]; PDE9A (IntAct/BioGRID) [PMID 32296183]; PDIA5 (IntAct/BioGRID) [PMID 32296183]; PHETA1 (IntAct/BioGRID) [PMID 32296183]; PHLDA1 (BioGRID) [PMID 32296183]; PIGS (IntAct/BioGRID) [PMID 32296183]; PLEKHN1 (IntAct/BioGRID) [PMID 32296183]; PRKAA2 (IntAct/BioGRID) [PMID 32296183]; PRKAB2 (IntAct/BioGRID) [PMID 27107012, 32296183]; PRPF31 (IntAct/BioGRID) [PMID 32296183]; PSMA1 (IntAct/BioGRID) [PMID 32296183]; PTK7 (IntAct/BioGRID) [PMID 32296183]; PTPMT1 (IntAct/BioGRID) [PMID 32296183].
KRTAP1-3 interacts with PVR (IntAct/BioGRID) [PMID 32296183]; R3HDM2 (IntAct/BioGRID) [PMID 32296183]; RAMAC (IntAct/BioGRID) [PMID 32296183]; RANBP3 (BioGRID) [PMID 32296183]; RASD1 (IntAct/BioGRID) [PMID 32296183]; RPN1 (IntAct/BioGRID) [PMID 32296183]; RPS19BP1 (IntAct/BioGRID) [PMID 32296183]; SAPCD2 (IntAct/BioGRID) [PMID 32296183]; SDC3 (BioGRID) [PMID 32296183]; SDCBP (IntAct/BioGRID) [PMID 32296183]; SELENOM (IntAct/BioGRID) [PMID 32296183]; SHFL (IntAct/BioGRID) [PMID 32296183]; SLC13A5 (IntAct/BioGRID) [PMID 32296183]; SLC22A23 (IntAct/BioGRID) [PMID 32296183]; SLC23A1 (IntAct/BioGRID) [PMID 32296183]; SLC39A7 (IntAct/BioGRID) [PMID 32296183]; SLC43A2 (IntAct/BioGRID) [PMID 32296183]; SLC7A11 (IntAct/BioGRID) [PMID 32296183]; SMCP (IntAct/BioGRID) [PMID 32296183]; SPINT1 (IntAct/BioGRID) [PMID 32296183]; SPRY1 (IntAct/BioGRID) [PMID 32296183]; STK16 (IntAct/BioGRID) [PMID 32296183]; SUSD6 (IntAct/BioGRID) [PMID 32296183]; TACSTD2 (IntAct/BioGRID) [PMID 32296183]; TCAF1 (IntAct/BioGRID) [PMID 32296183].
KRTAP1-3 interacts with TFAP2D (IntAct/BioGRID) [PMID 32296183]; TGFB1 (IntAct/BioGRID) [PMID 32296183]; THAP7 (IntAct/BioGRID) [PMID 32296183]; TMEM276 (IntAct/BioGRID) [PMID 32296183]; TNS2 (IntAct/BioGRID) [PMID 27107012, 32296183]; UNC119 (IntAct/BioGRID) [PMID 32296183]; UTP23 (IntAct/BioGRID) [PMID 32296183]; UXT (IntAct/BioGRID) [PMID 32296183]; VASN (IntAct/BioGRID) [PMID 32296183]; VSTM4 (IntAct/BioGRID) [PMID 32296183]; WNT11 (IntAct/BioGRID) [PMID 32296183]; XCL2 (IntAct/BioGRID) [PMID 32296183]; YIPF3 (IntAct/BioGRID) [PMID 32296183]; YY1 (IntAct/BioGRID) [PMID 32296183]; ZDHHC1 (IntAct/BioGRID) [PMID 32296183]; ZFTRAF1 (BioGRID) [PMID 32296183]; ZNF330 (IntAct/BioGRID) [PMID 32296183]; ZNF414 (IntAct/BioGRID) [PMID 32296183]; ZNF417 (IntAct/BioGRID) [PMID 32296183]; ZNF440 (IntAct/BioGRID) [PMID 32296183]; ZNF446 (IntAct/BioGRID) [PMID 32296183]; ZNF497 (IntAct/BioGRID) [PMID 32296183]; ZNF587 (IntAct/BioGRID) [PMID 32296183]; ZNF696 (IntAct/BioGRID) [PMID 32296183]; ZNF764 (IntAct/BioGRID) [PMID 32296183].
KRTAP1-3 interacts with ZNF786 (IntAct/BioGRID) [PMID 32296183]; ZNF837 (IntAct/BioGRID) [PMID 32296183].